Organism: Homo sapiens
Source: Harmonizome dataset HMDB Metabolites of Enzymes
Set type: metabolite
Association: protein-metabolite associations by manual literature curation
Measurement: association by literature curation

Genes (34):
APOA1 APOA4 APOA5 APOB APOC3 APOE CD36 CEL CES1 CETP CPT1A CPT1B CPT2 DGAT1 DGAT2 LIPA LIPC LIPE LIPF LIPG LPL MGLL MOGAT1 MOGAT2 MOGAT3
MTTP P4HB PLB1 PNLIP PNLIPRP1 PNLIPRP2 PNPLA3 PNPLA4 SLC27A1

Gene set: TG(18:2(9Z,12Z)/15:0/18:3(6Z,9Z,12Z))
Link: http://www.hmdb.ca/metabolites/HMDB52412
